Gene list: CBC2152 (RFWD3)
Species: Homo sapiens
Database: Harmonizome dataset NURSA Protein Complexes
Set type: protein complex
Association: protein-protein complex associations by identification of protein in complex recovered using IP-MS
Measurement: protein complex by immuno-precipitation followed by mass spectrometry

Genes (423):
MOB1A, SSB, TCP1, MYH9, PCBP2, IQGAP3, AHNAK, GTF3C3, RRBP1, LARP1B, MTA2, SMARCA5, RBMX, ENAH, PWWP2A, RAD50, TJP1, ITPRID2, RBM14, B3GLCT, XRCC5, FASN, CEP170, IARS1, TRIM28,
SLTM, H2AZ2, C1QBP, SF3B4, HSPB1, MRPS9, ZFTRAF1, DAB2, NPM1, SMARCB1, HNRNPK, RUVBL1, HRNR, NAT10, ZC3H18, PRDX1, HNRNPA0, SPTAN1, EMG1, DDX52, RRP12, MATR3, MRPL24, PCBP1, KPNB1,
SLC20A1, EFTUD2, IRS2, PABPC1, PNO1, RBM39, TUBA3E, HNRNPC, RPS3A, TUBGCP4, SET, SMARCC2, NOP56, KPNA2, ACTL6A, FNBP4, DDX39A, ZSCAN5A, PABPC3, ARHGEF2, CLASP1, GIT1, MRPL39, EIF4A2, SEPTIN9,
SAFB, DSP, RPA2, TOP2B, RBM15, RCOR1, GTF2I, IPO5, MID1IP1, SCAF11, MRPL16, TBL3, ITPK1, MRPL45, TOP1, AKAP8, MRPS31, NDRG1, CDK9, MTA1, H1-1, TAF6, ZFR, MAP4, GTF3C2,
CARS1, ACTB, EPRS1, INTS4, PNN, WASHC2A, EEF1D, TUBA1B, MRPL46, CCAR2, TAF15, ZBTB24, RBMXL1, SSBP1, MTREX, HSPA1B, MRPL19, SFPQ, FANCI, FIP1L1, RPL6, MRPL37, ANLN, RRM2, UBA52,
IQGAP1, RPL19, CALR, DDX54, LRFN3, HSPA1L, IPO8, RPS6, H2BC10, PARK7, RFWD3, SNX33, HSPA6, RFC2, SRRT, NEDD1, RPL10, MRPL15, U2AF1, DDX5, TUBGCP5, LARP1, PDXDC1, THRAP3, CCT7,
TUBA1A, CNOT1, DAP3, DPYSL2, KIF5B, H1-2, EIF3K, YBX3, GARS1, MRPL3, NONO, SLX9, MDC1, RPL7, POLR1C, NUMA1, RALY, MRPL4, MED15, MRPL1, EIF5A, MED12, RIF1, POLR1G, HCFC1,
HSP90AA1, RPS3, FRYL, NHSL3, HNRNPCL1, MED16, PRRC2A, SF3B3, RPS2, AMY1B, ACTBL2, EEF1A2, NIFK, KHSRP, DNM2, PPP1R10, PRPF8, HDAC1, HNRNPH3, EIF4G1, MED17, RFC4, POP4, CCT5, TRAPPC10,
MRPL28, RFC5, SEPTIN2, ILF2, ALYREF, RBM28, XRCC6, NME7, DHX9, RFC3, CKAP5, RPL13, P4HB, DDX50, TUBGCP3, DDX46, POP1, POLDIP3, ARHGEF6, BAG2, ILF3, HNRNPH2, SIN3A, RPL17P39, PYM1,
TAGLN2, BOP1, MED4, ELAVL1, HSP90AB1, TARDBP, EIF2S1, PRKDC, PBRM1, CLTCL1, RPS5, RACGAP1, MAD1L1, PRMT1, RPLP0, MRPS30, PARP1, TUBGCP2, RCN1, TUBB4B, DDB1, ACTN4, TUBB2A, MRPL38, SNRPA,
HNRNPA1, YBX1, LARP7, LMNA, MRPL44, SNRNP200, HNRNPF, H1-3, GTF3C5, MED1, SNRPA1, EBNA1BP2, MAGED2, HSD17B4, CSTA, NUCLEOLIN, PRPF19, TUBA3C, HNRNPD, AHSA1, TUBB3, TCOF1, TPD52L2, RPL14, FUS,
ACTA1, TOP2A, HSPA8, TLK2, RPL7A, RFC1, SRP14, RPS4Y1, TUBG2, TUBB, EIF1AX, KHDRBS1, ENO1, HSPA9, DDX21, U2AF2, LRPPRC, SNRPD3, VIM, PABPC4, TAF4, H2AZ1, ANXA1, PDCD10, RBM4,
R3HDM2, MRPS35, DDX17, NAB2, PDIA3, NOA1, HNRNPR, GADD45GIP1, SF3B1, UBR5, RPS4X, PSMD14, RPL4, PUF60, PRC1, HNRNPL, JUP, FLNA, QKI, CCT3, EIF4A3, SMARCA4, RPS27A, SRRM2, RPA1,
FBL, CCT8, USO1, MRPS18B, EXOSC6, DKC1, PYGL, CCT6A, UBP1, MARCKS, CSE1L, CLTC, SMC1A, TFG, TOPBP1, MKI67, MED27, ZFP91, TUBGCP6, R3HDM1, ING1, MRPS26, C4B, DCD, RPL29,
HNRNPM, TRIP13, HNRNPUL1, MED14, TRIM21, MED23, ADNP, EXOSC10, HNRNPAB, LYZ, PDS5A, RPP40, EWSR1, WIZ, CKB, RBBP4, HNRNPU, TUBB6, AMPD2, CCT4, DHX15, LRRC59, CDC5L, HNRNPDL, EEF1A1,
ALDOA, CAPRIN1, PTBP1, HSP90B1, DYNC1H1, PTCD3, HNRNPA3, SERBP1, RPP38, SYNCRIP, RBBP7, H2AC8, RBP7, TAF10, HSPA5, CLPP, ANXA2, ZMYM4, CFL1, MRPS22, TPR, KIF23, RPS14, ROCK2, API5,
CLASP2, RPS8, XPO1, SPTBN1, KIF5C, MOV10, HNRNPUL2, HDAC2, U2SURP, MED24, HNRNPA2B1, RPL8, SYMPK, PSPC1, NOLC1, RBM25, EPPK1, WDR5, ACTC1, DIDO1, ENO3, HSPD1, MRPL9
